spindle orientation variant AB or P1 early emb WBPhenotype:0001106
Caenorhabditis elegans, WormEnrichr library Phenotypes WormBase 2018

Set type: genes associated with a phenotype

Genes (46):
- pri-2 (DNA primase large subunit)
- sart-3 (Spliceosome associated factor 3, U4/U6 recycling protein)
- par-3 (PDZ domain-containing protein;Partitioning defective protein 3)
- mbk-2 (Dual specificity tyrosine-phosphorylation-regulated kinase mbk-2)
- cogc-6 (Conserved oligomeric Golgi complex subunit 6)
- rsa-1 (Serine/threonine-protein phosphatase 2A regulatory subunit rsa-1)
- par-4 (Serine/threonine-protein kinase par-4)
- dao-5 (Nucleolar protein dao-5)
- top-2 (DNA topoisomerase 2 top-2)
- gpr-1 (G-protein regulator 1)
- par-2 (RING-type domain-containing protein)
- puf-3 (PUM-HD domain-containing protein)
- K08E5.4 (pseudo)
- hmp-2 (Armadillo/beta-catenin-like repeat protein;Beta-catenin-like protein hmp-2)
- lrr-1 (PIF1/LRR1 pleckstrin homology domain-containing protein)
- zyg-11 (Early embryogenesis protein zyg-11)
- par-5 (14-3-3 domain-containing protein;14-3-3-like protein 1)
- mex-6 (Zinc finger protein mex-6)
- kbp-4 (KNL (kinetochore null) Binding Protein)
- gpr-2 (G-protein regulator 2)
- ify-1 (Securin-like protein)
- hel-1 (Spliceosome RNA helicase DDX39B homolog)
- dli-1 (Dynein light intermediate chain)
- cyb-3 (G2/mitotic-specific cyclin-B3)
- spn-4 (RRM domain-containing protein)
- rab-18 (Ras-related protein Rab-18)
- cyp-31A2 (CYtochrome P450 family)
- atad-3 (ATPase family AAA domain-containing protein 3)
- par-1 (Serine/threonine-protein kinase par-1)
- ddx-23 (putative ATP-dependent RNA helicase DDX23)
- let-99 (Protein let-99)
- F54E7.9 (N-terminal methionine N(alpha)-acetyltransferase NatE)
- syf-1 (Pre-mRNA-splicing factor SYF1)
- cin-4 (DNA topoisomerase-like protein cin-4)
- mel-28 (Protein mel-28)
- rfc-3 (Replication factor C subunit 3)
- ooc-3 (Chloride channel CLIC-like protein 1)
- air-1 (Aurora kinase)
- smc-4 (Structural maintenance of chromosomes protein 4)
- ruvb-2 (RuvB-like 2)
- T04A8.7 (1,4-alpha-glucan branching enzyme)
- cdc-42 (Cell division control protein 42 homolog)
- npp-1 (Nucleoporin Nup54 alpha-helical domain-containing protein)
- skp-1 (mammalian SKIP (Ski interacting protein) homolog)
- lin-5 (Spindle apparatus protein lin-5)
- cye-1 (G1/S-specific cyclin-E)
